# orphan

Organism: Homo sapiens
Source: Harmonizome dataset GeneRIF Biological Term Annotations
Set type: biological term
Association: gene-biological term associations from literature-supported statements describing functions of genes
Measurement: association by literature curation

Genes (101):
- ACKR5 (atypical chemokine receptor 5)
- ALK (ALK receptor tyrosine kinase)
- APOA1 (apolipoprotein A1)
- APOM (apolipoprotein M)
- AR (androgen receptor)
- ARID5A (AT-rich interaction domain 5A)
- BCL11A (BCL11 transcription factor A)
- BCL2 (BCL2 apoptosis regulator)
- BDH2 (3-hydroxybutyrate dehydrogenase 2)
- BMP10 (bone morphogenetic protein 10)
- C19orf12 (chromosome 19 open reading frame 12)
- CD36 (CD36 molecule (CD36 blood group))
- CDKN1A (cyclin dependent kinase inhibitor 1A)
- CMKLR2 (chemerin chemokine-like receptor 2)
- CTNNB1 (catenin beta 1)
- CTNNBIP1 (catenin beta interacting protein 1)
- CYP19A1 (cytochrome P450 family 19 subfamily A member 1)
- E2F1 (E2F transcription factor 1)
- ENG (endoglin)
- ESR1 (estrogen receptor 1)
- ESRRA (estrogen related receptor alpha)
- ESRRG (estrogen related receptor gamma)
- EWSR1 (EWS RNA binding protein 1)
- EZH2 (enhancer of zeste 2 polycomb repressive complex 2 subunit)
- FFAR3 (free fatty acid receptor 3)
- FGF2 (fibroblast growth factor 2)
- FOXN1 (forkhead box N1)
- FOXP3 (forkhead box P3)
- GDF2 (growth differentiation factor 2)
- GPER1 (G protein-coupled estrogen receptor 1)
- GPR139 (G protein-coupled receptor 139)
- GPR15 (G protein-coupled receptor 15)
- GPR17 (G protein-coupled receptor 17)
- GPR18 (G protein-coupled receptor 18)
- GPR50 (G protein-coupled receptor 50)
- GRIN3B (glutamate ionotropic receptor NMDA type subunit 3B)
- GZMB (granzyme B)
- GZMM (granzyme M)
- HNF4A (hepatocyte nuclear factor 4 alpha)
- IFNLR1 (interferon lambda receptor 1)
- IL17A (interleukin 17A)
- IL17RD (interleukin 17 receptor D)
- IL23A (interleukin 23 subunit alpha)
- IL27 (interleukin 27)
- IL36A (interleukin 36 alpha)
- IL36RN (interleukin 36 receptor antagonist)
- INSL3 (insulin like 3)
- JAZF1 (JAZF zinc finger 1)
- LGR4 (leucine rich repeat containing G protein-coupled receptor 4)
- LGR5 (leucine rich repeat containing G protein-coupled receptor 5)
- LPAR6 (lysophosphatidic acid receptor 6)
- MAP3K1 (mitogen-activated protein kinase kinase kinase 1)
- MIR137 (microRNA 137)
- NFIA (nuclear factor I A)
- NKX2-1 (NK2 homeobox 1)
- NR0B2 (nuclear receptor subfamily 0 group B member 2)
- NR1I2 (nuclear receptor subfamily 1 group I member 2)
- NR2C1 (nuclear receptor subfamily 2 group C member 1)
- NR2C2 (nuclear receptor subfamily 2 group C member 2)
- NR2C2AP (nuclear receptor 2C2 associated protein)
- NR2E1 (nuclear receptor subfamily 2 group E member 1)
- NR2F1 (nuclear receptor subfamily 2 group F member 1)
- NR4A1 (nuclear receptor subfamily 4 group A member 1)
- NR4A2 (nuclear receptor subfamily 4 group A member 2)
- NR4A3 (nuclear receptor subfamily 4 group A member 3)
- NR5A2 (nuclear receptor subfamily 5 group A member 2)
- NSD2 (nuclear receptor binding SET domain protein 2)
- OARD1 (O-acyl-ADP-ribose deacylase 1)
- OR2AG1 (olfactory receptor family 2 subfamily AG member 1)
- PDK4 (pyruvate dehydrogenase kinase 4)
- PELP1 (proline, glutamate and leucine rich protein 1)
- POU5F1 (POU class 5 homeobox 1)
- PPARG (peroxisome proliferator activated receptor gamma)
- PPARGC1B (PPARG coactivator 1 beta)
- PRKACA (protein kinase cAMP-activated catalytic subunit alpha)
- PRLHR (prolactin releasing hormone receptor)
- PRMT1 (protein arginine methyltransferase 1)
- PTN (pleiotrophin)
- RARG (retinoic acid receptor gamma)
- ROR1 (ROR family WNT receptor 1)
- RORA (RAR related orphan receptor A)
- RORC (RAR related orphan receptor C)
- RSPO1 (R-spondin 1)
- RXRA (retinoid X receptor alpha)
- SCT (secretin)
- SEL1L (SEL1L adaptor subunit of SYVN1 ubiquitin ligase)
- SERPINB9 (serpin family B member 9)
- SLC10A5 (solute carrier family 10 member 5)
- SLC7A14 (solute carrier family 7 member 14)
- SLC7A2 (solute carrier family 7 member 2)
- STAT3 (signal transducer and activator of transcription 3)
- STK11 (serine/threonine kinase 11)
- TBXA2R (thromboxane A2 receptor)
- TEC (tec protein tyrosine kinase)
- TLR10 (toll like receptor 10)
- TLX2 (T cell leukemia homeobox 2)
- TMEM185A (transmembrane protein 185A)
- TMEM185B (transmembrane protein 185B)
- TP53 (tumor protein p53)
- WNT1 (Wnt family member 1)
- ZNF461 (zinc finger protein 461)
